Organism: Caenorhabditis elegans
Source: TargetScan Worm 6.2
Method: predicted from conserved seed matches in 3' UTRs; 8mer sites are usually the strongest, then 7mer-m8 and 7mer-A1

Predicted targets with a conserved site (117):
Y67D8A.1, unc-6, dmd-10, ras-1, grk-1, Y51A2D.21, catp-6, lin-17, tlk-1, ZC190.4, gck-4, asns-2, Y34B4A.10, tbc-12, col-170, F41G3.6, ptr-23, F16F9.1, hmbx-1, col-81, R02F11.3, tatn-1, W04G3.7, ldb-1, gly-4,
Y53C12A.3, nud-2, pcyt-1, C27H2.2, rap-2, phosphatase, C53C11.5, lmd-3, pdhb-1, D2023.1, elt-3, Y55B1AR.2, esterase, kin-36, arrd-6, unc-120, cog-1, zif-1, rict-1, ZC123.1, Neprilysin, R08C7.12, ell-1, pqn-89, inx-10,
asd-2, nrfl-1, hmg-5, hrdl-1, T28B11.1, npr-24, nas-6, avr-14, B0034.1, C05D12.1, somi-1, ceh-14, B0001.4, F42H10.3, unc-2, lst-6, git-1, ekl-6, dim-1, mbk-2, F26A10.2, R07B1.9, pptr-2, F21F3.6, Y72A10A.1,
kcc-2, R06A10.4, sul-2, btbz-2, vha-4, F52D10.2, ksr-1, npax-1, T23E7.6, F54D1.6, maf-1, C14B4.2, mca-1, ulp-4, rol-6, T18D3.6, perm-5, let-363, mbl-1, hrg-14, arx-1, wdr-62, pgph-3, T24C12.4, M153.3,
hlb-1, wip-1, C26G2.2, mlst-8, siah-1, Y102A11A.9, csq-1, C38H2.2, VC5.2, kcc-3, R05H5.7, acs-19, crb-3, rol-3, slc-25A29, irx-1, inx-7

microRNA family (representative): cel-miR-46
